microRNA set: protein localization to ERGIC (GO:0106272)
Species: Homo sapiens
Database: miEAA, GO Annotations indirect mature

microRNAs (102):
- hsa-miR-604
- hsa-miR-4728-5p
- hsa-miR-4433a-3p
- hsa-miR-6762-3p
- hsa-miR-3170
- hsa-miR-449b-3p
- hsa-miR-514b-5p
- hsa-miR-887-5p
- hsa-miR-6785-5p
- hsa-miR-4731-3p
- hsa-miR-149-3p
- hsa-miR-3689b-3p
- hsa-miR-4801
- hsa-miR-4649-3p
- hsa-miR-4478
- hsa-miR-3916
- hsa-miR-6855-5p
- hsa-miR-4710
- hsa-miR-597-3p
- hsa-miR-6779-5p
- hsa-miR-7854-3p
- hsa-miR-140-3p
- hsa-miR-608
- hsa-miR-450a-1-3p
- hsa-miR-6840-3p
- hsa-miR-4692
- hsa-miR-6819-5p
- hsa-miR-5681a
- hsa-miR-4664-5p
- hsa-miR-6804-5p
- hsa-miR-647
- hsa-miR-30c-1-3p
- hsa-miR-6747-5p
- hsa-miR-940
- hsa-miR-3913-5p
- hsa-miR-3125
- hsa-miR-219b-3p
- hsa-miR-5572
- hsa-miR-192-5p
- hsa-miR-1910-3p
- hsa-miR-6511a-5p
- hsa-miR-17-3p
- hsa-miR-6799-5p
- hsa-miR-6812-5p
- hsa-miR-3614-5p
- hsa-miR-4514
- hsa-miR-3929
- hsa-miR-124-3p
- hsa-miR-7160-5p
- hsa-miR-30a-5p
- hsa-miR-3064-3p
- hsa-miR-17-5p
- hsa-miR-4474-3p
- hsa-miR-4722-5p
- hsa-miR-3689a-3p
- hsa-miR-7156-3p
- hsa-miR-6883-5p
- hsa-miR-5571-5p
- hsa-miR-3158-5p
- hsa-miR-4330
- hsa-miR-3122
- hsa-miR-539-3p
- hsa-miR-1273h-5p
- hsa-miR-5047
- hsa-miR-4786-5p
- hsa-miR-6893-5p
- hsa-miR-302f
- hsa-miR-513c-5p
- hsa-miR-4651
- hsa-miR-4668-5p
- hsa-miR-4768-3p
- hsa-miR-92a-1-5p
- hsa-miR-6780a-5p
- hsa-miR-6737-5p
- hsa-miR-30b-3p
- hsa-miR-1827
- hsa-miR-3689d
- hsa-miR-6788-5p
- hsa-miR-342-5p
- hsa-miR-3689c
- hsa-miR-30c-2-3p
- hsa-miR-7106-5p
- hsa-miR-665
- hsa-miR-1205
- hsa-miR-6757-5p
- hsa-miR-1301-3p
- hsa-miR-6500-3p
- hsa-miR-4457
- hsa-miR-493-3p
- hsa-miR-6808-5p
- hsa-miR-3613-3p
- hsa-miR-485-5p
- hsa-miR-485-3p
- hsa-miR-6513-5p
- hsa-miR-4764-5p
- hsa-miR-1288-5p
- hsa-miR-6884-5p
- hsa-miR-1184
- hsa-miR-6859-5p
- hsa-miR-7-5p
- hsa-miR-6851-5p
- hsa-miR-215-5p
